Set: dendrite extension (GO:0097484)
Species: Drosophila melanogaster
Database: FlyEnrichr library GO Biological Process GeneRIF Predicted zscore
Set type: genes predicted for the term from their co-expression with genes already linked to it

Genes (19):
Lrrk, DIP2, pod1, AGO1, Kdm2, robo1, chn, unc-5, Ada2a, Src42A, fra, psq, S6kII, PlexB, Eph, Wnt5, kug, EcR, Fak
